Organism: Homo sapiens
Source: Enrichr library Rummagene kinases
Set type: gene sets mined from supplementary tables of open-access papers
Resource: https://rummagene.com/

Genes (10):
- CIC (capicua transcriptional repressor)
- ERG (ETS transcription factor ERG)
- FGFR3 (fibroblast growth factor receptor 3)
- JAZF1 (JAZF zinc finger 1)
- MSMB (microseminoprotein beta)
- NTRK1 (neurotrophic receptor tyrosine kinase 1)
- PDGFRB (platelet derived growth factor receptor beta)
- PTPN1 (protein tyrosine phosphatase non-receptor type 1)
- TCF12 (transcription factor 12)
- YWHAE (tyrosine 3-monooxygenase/tryptophan 5-monooxygenase activation protein epsilon)

Gene set: PMC9399837-DataSheet 1.docx-1-AXL AXL
Study: PMC9399837
